Organism: Danio rerio
Source: Gene Ontology annotations
Aspect: biological process
Evidence codes: IBA biological aspect of ancestor; IEA electronic annotation; IMP mutant phenotype; ISS sequence or structural similarity

Genes annotated directly (5):
- myo9bl (myosin IXb-like): involved in, IEA
- phactr4a (phosphatase and actin regulator 4a): involved in, ISS
- phactr4b (phosphatase and actin regulator 4b): involved in, ISS
- rhoab (ras homolog gene family, member Ab): acts upstream of or within, IMP PMID:17873909
- rock2a (rho-associated, coiled-coil containing protein kinase 2a): involved in, IEA

Genes annotated directly: involved in, IBA (12):
eps8l3b, cdc42ep5, eps8l1b, cdc42ep1b, nradd, ngfra, rhoac, arhgap35b, eps8l3a, cdc42ep4b, arhgap35a, arhgap5

Genes annotated directly: involved in, IEA; IBA (4):
- ctnnal1 (catenin alpha like 1)
- rock1 (Rho-associated, coiled-coil containing protein kinase 1)
- rock2b (rho-associated, coiled-coil containing protein kinase 2b)
- gna12b

Further genes annotated to more specific terms (1):
shtn1

GO term: Rho protein signal transduction
An intracellular signaling cassette in which a small monomeric GTPase of the Rho subfamily relays a signal.
Identifier: GO:0007266
Synonyms: Rho mediated signal transduction
Parent terms: is a small GTPase-mediated signal transduction
Child terms with annotated genes: Cdc42 protein signal transduction (1)
